Set: portal vein thrombosis
Species: Homo sapiens
Database: Harmonizome dataset DISEASES Text-mining Gene-Disease Association Evidence Scores
Description: A vein disease that is characterized by a blood clot that forms within the hepatic portal vein. (Human Disease Ontology, DOID_11695)
Set type: disease
Association: gene-disease associations from automated text-mining of biomedical literature
Measurement: association by text-mining

Genes (59):
- AFP (alpha fetoprotein)
- F2 (coagulation factor II, thrombin)
- PROS1 (protein S)
- F5 (coagulation factor V)
- SERPINC1 (serpin family C member 1)
- JAK2 (Janus kinase 2)
- MTHFR (methylenetetrahydrofolate reductase)
- ALB (albumin)
- PIGA (phosphatidylinositol glycan anchor biosynthesis class A)
- RPL36 (ribosomal protein L36)
- GOT1 (glutamic-oxaloacetic transaminase 1)
- F8 (coagulation factor VIII)
- GOT2 (glutamic-oxaloacetic transaminase 2)
- ALPG (alkaline phosphatase, germ cell)
- ALPP (alkaline phosphatase, placental)
- ALPL (alkaline phosphatase, biomineralization associated)
- IGLV1-36 (immunoglobulin lambda variable 1-36)
- GALNT14 (polypeptide N-acetylgalactosaminyltransferase 14)
- PLAT (plasminogen activator, tissue type)
- POLL (DNA polymerase lambda)
- PIGY (phosphatidylinositol glycan anchor biosynthesis class Y)
- F3 (coagulation factor III, tissue factor)
- F7 (coagulation factor VII)
- VWF (von Willebrand factor)
- OS9 (OS9 endoplasmic reticulum lectin)
- C1QTNF12 (C1q and TNF related 12)
- RELT (RELT TNF receptor)
- STPG1 (sperm tail PG-rich repeat containing 1)
- TBX22 (T-box transcription factor 22)
- HCCS (holocytochrome c synthase)
- CD55 (CD55 molecule (Cromer blood group))
- PLG (plasminogen)
- ENTPD1 (ectonucleoside triphosphate diphosphohydrolase 1)
- IL31RA (interleukin 31 receptor A)
- CPB2 (carboxypeptidase B2)
- PHF12 (PHD finger protein 12)
- MPL (MPL proto-oncogene, thrombopoietin receptor)
- CD59 (CD59 molecule (CD59 blood group))
- RERE (arginine-glutamic acid dipeptide repeats)
- BLVRB (biliverdin reductase B)
- MIRLET7C (microRNA let-7c)
- MON1A (MON1 vesicular trafficking associated A)
- APOH (apolipoprotein H)
- VKORC1 (vitamin K epoxide reductase complex subunit 1)
- SLC25A20 (solute carrier family 25 member 20)
- EVL (Enah/Vasp-like)
- PRDM2 (PR/SET domain 2)
- CYS1 (cystin 1)
- SST (somatostatin)
- IL7R (interleukin 7 receptor)
- GRHL1 (grainyhead like transcription factor 1)
- ERAS (ES cell expressed Ras)
- THBD (thrombomodulin)
- TFPI (tissue factor pathway inhibitor)
- INS (insulin)
- MTA1 (metastasis associated 1)
- IFNA1 (interferon alpha 1)
- FDPS (farnesyl diphosphate synthase)
- IL2RA (interleukin 2 receptor subunit alpha)
